Organism: Homo sapiens
Source: miEAA, NPInter mature

microRNAs (1):
hsa-miR-106a-3p

microRNA set: RP11-236J17.5
